Organism: Candida dubliniensis CD36
Source: Gene Ontology annotations
Aspect: biological process
Evidence codes: IEA electronic annotation

Genes annotated directly: acts upstream of or within, IEA (4):
- CD36_10910 (uncharacterized protein)
- CD36_28650 (uncharacterized protein)
- CD36_43690 (uncharacterized protein)
- SMP2 (phosphatidate phosphatase)

Further genes annotated to more specific terms (2):
- ARE2 (sterol acyltransferase)
- LRO1 (phospholipid:diacylglycerol acyltransferase)

GO term: lipid storage
The accumulation and maintenance in cells or tissues of lipids, compounds soluble in organic solvents but insoluble or sparingly soluble in aqueous solvents. Lipid reserves can be accumulated during early developmental stages for mobilization and utilization at later stages of development.
Identifier: GO:0019915
Synonyms: lipid retention; retention of lipids; sequestration of lipids; storage of lipids
Parent terms: is a nutrient storage
Child terms with annotated genes: lipid droplet formation (2)
